dihydroorotase activity
Dictyostelium discoideum, Gene Ontology annotations

Catalysis of the reaction: (S)-dihydroorotate + H2O = N-carbamoyl-L-aspartate + H+.

Identifier: GO:0004151
Parent terms: is a hydrolase activity, acting on carbon-nitrogen (but not peptide) bonds, in cyclic amides
Aspect: molecular function
Evidence codes: IDA direct assay; IEA electronic annotation; ISS sequence or structural similarity

Genes annotated directly (1):
- pyr1-3 (aspartate carbamoyltransferase): enables, IDA PMID:2568162; IEA; ISS
